Set: PMC4537015-oncotarget-06-13295.nxml--Up-modulated Genes
Species: Homo sapiens
Database: Enrichr library Rummagene signatures
Study: PMC4537015
Set type: gene sets mined from supplementary tables of open-access papers
Resource: https://rummagene.com/

Labelled up (32):
- DST (dystonin)
- COL27A1 (collagen type XXVII alpha 1 chain)
- IKZF4 (IKAROS family zinc finger 4)
- CGNL1 (cingulin like 1)
- AHCYL2 (adenosylhomocysteinase like 2)
- LYZL1 (lysozyme like 1)
- LYZL2 (lysozyme like 2)
- CCN1 (cellular communication network factor 1)
- AKT3 (AKT serine/threonine kinase 3)
- CXCL14 (C-X-C motif chemokine ligand 14)
- BCL2 (BCL2 apoptosis regulator)
- FLT4 (fms related receptor tyrosine kinase 4)
- ATP2B4 (ATPase plasma membrane Ca2+ transporting 4)
- MCAM (melanoma cell adhesion molecule)
- HEY1 (hes related family bHLH transcription factor with YRPW motif 1)
- GFOD1 (Gfo/Idh/MocA-like oxidoreductase domain containing 1)
- MYOG (myogenin)
- CACNG3 (calcium voltage-gated channel auxiliary subunit gamma 3)
- KCNJ8 (potassium inwardly rectifying channel subfamily J member 8)
- CNKSR3 (CNKSR family member 3)
- MOB3B (MOB kinase activator 3B)
- NKD2 (NKD inhibitor of Wnt signaling pathway 2)
- OLFM1 (olfactomedin 1)
- HSPA4 (heat shock protein family A (Hsp70) member 4)
- GABRE (gamma-aminobutyric acid type A receptor subunit epsilon)
- AQP1 (aquaporin 1 (Colton blood group))
- ADGRL3 (adhesion G protein-coupled receptor L3)
- IRF2BP2 (interferon regulatory factor 2 binding protein 2)
- GIMAP5 (GTPase, IMAP family member 5)
- CACUL1 (CDK2 associated cullin domain 1)
- LRRC32 (leucine rich repeat containing 32)
- ADRA1B (adrenoceptor alpha 1B)
